Gene set: PMC193633-gb-2003-4-7-r46-s3.xls-up C A549-ACAT2
Species: Homo sapiens
Database: Enrichr library Rummagene signatures
Study: PMC193633
Set type: gene sets mined from supplementary tables of open-access papers
Resource: https://rummagene.com/

Labelled up (231):
ADA, ADD2, ADGRE1, ADORA2B, ADSL, AHCY, AIMP2, AKR1B1, ALAS1, ANXA2, ANXA2P2, ANXA6, ARHGAP35, ASNS, ATP5MC1, ATP5PB, ATP6V0B, ATP6V1C1, ATXN10, BET1, BIRC5, BLM, BYSL, C1QBP, CAT,
CCNB1, CCND3, CCNG1, CCT3, CCT5, CCT7, CCT8, CD70, CDC123, CDC20, CDC6, CDKN3, CENPA, CIITA, CKS1B, CKS2, CLP1, CNTN1, COL4A6, COMP, COMT, CSE1L, CTPS1, CTSL, CTSV,
DBI, DDX10, DHFR, DHFR2, DLGAP5, DPYSL2, DRD2, DTYMK, EEF1A2, EIF2S1, EMC1, ESPL1, ETF1, EXOSC9, FABP5, FABP5P3, FAM168A, FDFT1, FDPS, FDXR, FEN1, FGFR1, FH, FHL1, FOXM1,
G6PD, GCSH, GDF15, GLO1, GM2A, GMPS, GNAI1, GNG11, GOT1, GSS, GTF2H2, GTF2H2C, GTF2H2C_2, H2AX, H4C1, H4C11, H4C12, H4C13, H4C14, H4C15, H4C16, H4C2, H4C3, H4C4, H4C5,
H4C6, H4C8, H4C9, HARS1, HEXB, HIF1A, HLCS, HMGCR, HMOX1, HOXD4, HRAS, HSD17B10, HSD17B4, HSPA4, HSPA8, HSPE1, HSPH1, IARS1, IFI30, INA, INPP4A, IPO5, ITGB5, KIF2C, KPNA2,
LIPA, LRPPRC, LSS, MCM2, MCM3, MCM7, MKI67, MMD, MRPL12, MRPL19, MRPL49, MRPS21, MSMO1, MTHFD1, MYL6B, NAAA, NASP, NELFE, NME1, NPC1, NRAS, NRG1, NT5C2, NTHL1, NTS,
NUDT1, NUP98, PAICS, PCBD1, PCCB, PCLAF, PCNA, PDCD2, PDXK, PGD, PHB1, PIK3R4, PIR, POLD2, POLR2G, POR, PPID, PPT1, PRIM2, PRKDC, PROCR, PRPS2, PSMD14, PTS, RAB32,
RABEPK, RANBP1, RANGAP1, RARB, RBMX, RFC3, RFX5, RHOQ, RPA3, RRAGB, RRM1, RSU1, SC5D, SCD, SDHB, SERPINB8, SFPQ, SH3GLB2, SHMT1, SIGMAR1, SIX1, SLBP, SLC1A4, SLC25A11, SLC25A13,
SMARCB1, SMS, SPR, SQLE, SRSF3, SSRP1, STIP1, SUCLG1, TACC1, TBCE, TCP1, TEAD1, TFPI2, TFRC, TIMM17A, TK1, TKT, TMEM97, TMPO, TNFSF9, TOP2A, TPMT, TPP2, TRAP1, TRIP13,
TUBA1A, TUBG1, TYMS, TYRO3, UBE2C, YARS1
